antennal primordium (part 1 of 2)
Drosophila melanogaster, Alliance of Genome Resources curated wild-type expression

A(n) primordium that develops into some embryonic antennal sense organ. It develops from some antennal anlage.

Identifier: FBbt:00005510
Parent terms: is a developing embryonic structure; is a primordium; is a anterior ectoderm derivative; part of extended germ band embryo

Genes expressed here (456):
- Acf: (embryonic stage 10, RNA in situ); (embryonic stage 9, RNA in situ)
- achi (achintya): (embryonic stage 9, RNA in situ); (embryonic stage 10, RNA in situ)
- Adgf-A: (embryonic stage 10, RNA in situ); (embryonic stage 9, RNA in situ)
- al: (embryonic stage 12, RNA in situ); (embryonic stage 11, RNA in situ)
- Alh: (embryonic stage 10, RNA in situ); (embryonic stage 9, RNA in situ)
- Ama: (embryonic stage 10, RNA in situ); (embryonic stage 9, RNA in situ)
- amos (absent MD neurons and olfactory sensilla): (embryonic stage 9, RNA in situ); (embryonic stage 12, RNA in situ); 2 more
- aos: (embryonic stage 9, RNA in situ); (embryonic stage 10, RNA in situ); 2 more
- Aos1: (embryonic stage 10, RNA in situ); (embryonic stage 9, RNA in situ)
- apt: (embryonic stage 10, RNA in situ); (embryonic stage 9, RNA in situ)
- Art4: (embryonic stage 9, RNA in situ); (embryonic stage 10, RNA in situ)
- ase: (embryonic stage 11, RNA in situ); (embryonic stage 12, RNA in situ)
- asf1: (embryonic stage 10, RNA in situ); (embryonic stage 9, RNA in situ)
- ASPP: (embryonic stage 10, RNA in situ); (embryonic stage 9, RNA in situ)
- ato: (embryonic stage 11, immunohistochemistry) PMID:22307614
- ATPsyndelta (ATP synthase, delta subunit): (embryonic stage 10, RNA in situ); (embryonic stage 9, RNA in situ)
- ATPsynG: (embryonic stage 9, RNA in situ); (embryonic stage 10, RNA in situ)
- Atu: (embryonic stage 9, RNA in situ); (embryonic stage 10, RNA in situ)
- aurB: (embryonic stage 10, RNA in situ); (embryonic stage 9, RNA in situ)
- Awh: (embryonic stage 9, RNA in situ); (embryonic stage 10, RNA in situ)
- B-H1: (embryonic stage 10, RNA in situ); (embryonic stage 12, RNA in situ); 2 more
- B-H2: (embryonic stage 12, RNA in situ); (embryonic stage 10, RNA in situ); 2 more
- babos: (embryonic stage 10, RNA in situ); (embryonic stage 9, RNA in situ)
- bard: (embryonic stage 10, RNA in situ); (embryonic stage 9, RNA in situ)
- BEAF-32: (embryonic stage 10, RNA in situ); (embryonic stage 9, RNA in situ)
- bi: (embryonic stage 10, RNA in situ); (embryonic stage 9, RNA in situ)
- Bili: (embryonic stage 12, RNA in situ); (embryonic stage 10, RNA in situ); 2 more
- Blimp-1: (embryonic stage 10, RNA in situ); (embryonic stage 9, RNA in situ)
- bnb: (embryonic stage 10, RNA in situ); (embryonic stage 9, RNA in situ)
- BNIP3: (embryonic stage 12, RNA in situ); (embryonic stage 9, RNA in situ); 2 more
- Boh1: (embryonic stage 10, RNA in situ); (embryonic stage 9, RNA in situ)
- bora: (embryonic stage 12, RNA in situ); (embryonic stage 10, RNA in situ); 2 more
- borr: (embryonic stage 10, RNA in situ); (embryonic stage 9, RNA in situ)
- brat (brain tumor): (embryonic stage 10, RNA in situ); (embryonic stage 9, RNA in situ)
- Brd7-9: (embryonic stage 9, RNA in situ); (embryonic stage 10, RNA in situ)
- brk: (embryonic stage 9, RNA in situ); (embryonic stage 10, RNA in situ)
- brwl: (embryonic stage 9, RNA in situ); (embryonic stage 10, RNA in situ)
- bsk: (embryonic stage 9, RNA in situ); (embryonic stage 10, RNA in situ)
- btd: (embryonic stage 10, RNA in situ); (embryonic stage 9, RNA in situ)
- Btk: (embryonic stage 10, RNA in situ); (embryonic stage 9, RNA in situ)
- bwa: (embryonic stage 9, RNA in situ); (embryonic stage 10, RNA in situ)
- Cad74A: (embryonic stage 9, RNA in situ); (embryonic stage 10, RNA in situ)
- Caf1-55: (embryonic stage 10, RNA in situ); (embryonic stage 9, RNA in situ)
- CalpA: (embryonic stage 9, RNA in situ); (embryonic stage 10, RNA in situ)
- Cam: (embryonic stage 10, RNA in situ); (embryonic stage 9, RNA in situ)
- Cap-D2: (embryonic stage 11, RNA in situ); (embryonic stage 12, RNA in situ)
- cas: (embryonic stage 9, RNA in situ); (embryonic stage 10, RNA in situ)
- cathD: (embryonic stage 9, RNA in situ); (embryonic stage 10, RNA in situ)
- cato: (embryonic stage 11, RNA in situ); (embryonic stage 12, RNA in situ)
- CBP: (embryonic stage 10, RNA in situ); (embryonic stage 9, RNA in situ)
- Cdc6: (embryonic stage 10, RNA in situ); (embryonic stage 9, RNA in situ)
- Cdk1: (embryonic stage 10, RNA in situ); (embryonic stage 9, RNA in situ)
- Cdk2: (embryonic stage 10, RNA in situ); (embryonic stage 9, RNA in situ)
- Cdk7 (Cyclin-dependent kinase 7): (embryonic stage 9, RNA in situ); (embryonic stage 10, RNA in situ)
- CenG1A: (embryonic stage 10, RNA in situ); (embryonic stage 9, RNA in situ)
- CG10479: (embryonic stage 10, RNA in situ); (embryonic stage 9, RNA in situ)
- CG10939: (embryonic stage 10, RNA in situ); (embryonic stage 9, RNA in situ)
- CG11164: (embryonic stage 10, RNA in situ); (embryonic stage 9, RNA in situ)
- CG11275: (embryonic stage 10, RNA in situ); (embryonic stage 9, RNA in situ)
- CG11696: (embryonic stage 9, RNA in situ); (embryonic stage 10, RNA in situ)
- CG11755: (embryonic stage 9, RNA in situ); (embryonic stage 10, RNA in situ)
- CG11791: (embryonic stage 9, RNA in situ); (embryonic stage 10, RNA in situ)
- CG12391: (embryonic stage 9, RNA in situ); (embryonic stage 10, RNA in situ)
- CG12420: (embryonic stage 12, RNA in situ); (embryonic stage 11, RNA in situ); 2 more
- CG12581: (embryonic stage 9, RNA in situ); (embryonic stage 10, RNA in situ)
- CG12592: (embryonic stage 9, RNA in situ); (embryonic stage 10, RNA in situ)
- CG12708: (embryonic stage 9, RNA in situ); (embryonic stage 10, RNA in situ)
- CG13894: (embryonic stage 9, RNA in situ); (embryonic stage 10, RNA in situ)
- CG13912: (embryonic stage 10, RNA in situ); (embryonic stage 9, RNA in situ)
- CG1416: (embryonic stage 11, RNA in situ); (embryonic stage 12, RNA in situ)
- CG14253: (embryonic stage 11, RNA in situ); (embryonic stage 12, RNA in situ)
- CG1440: (embryonic stage 9, RNA in situ); (embryonic stage 10, RNA in situ)
- CG14561: (embryonic stage 10, RNA in situ); (embryonic stage 9, RNA in situ)
- CG14722: (embryonic stage 10, RNA in situ); (embryonic stage 9, RNA in situ)
- CG14937: (embryonic stage 10, RNA in situ); (embryonic stage 9, RNA in situ)
- CG15696 (uncharacterized protein): (embryonic stage 9, RNA in situ); (embryonic stage 10, RNA in situ)
- CG1622: (embryonic stage 9, RNA in situ); (embryonic stage 10, RNA in situ)
- CG1663: (embryonic stage 10, RNA in situ); (embryonic stage 9, RNA in situ)
- CG16815 (uncharacterized protein): (embryonic stage 12, RNA in situ); (embryonic stage 9, RNA in situ); 2 more
- CG17724: (embryonic stage 10, RNA in situ); (embryonic stage 9, RNA in situ)
- CG17786: (embryonic stage 10, RNA in situ); (embryonic stage 9, RNA in situ)
- CG2915: (embryonic stage 10, RNA in situ); (embryonic stage 9, RNA in situ)
- CG30427: (embryonic stage 9, RNA in situ); (embryonic stage 10, RNA in situ)
- CG3097: (embryonic stage 11, RNA in situ); (embryonic stage 12, RNA in situ); 2 more
- CG31365: (embryonic stage 10, RNA in situ); (embryonic stage 9, RNA in situ)
- CG3184: (embryonic stage 9, RNA in situ); (embryonic stage 10, RNA in situ)
- CG32066: (embryonic stage 10, RNA in situ); (embryonic stage 9, RNA in situ)
- CG32354: (embryonic stage 10, RNA in situ); (embryonic stage 9, RNA in situ)
- CG3430: (embryonic stage 9, RNA in situ); (embryonic stage 10, RNA in situ)
- CG3732 (uncharacterized protein): (embryonic stage 9, RNA in situ); (embryonic stage 10, RNA in situ)
- CG3764: (embryonic stage 9, RNA in situ); (embryonic stage 10, RNA in situ)
- CG3847: (embryonic stage 10, RNA in situ); (embryonic stage 9, RNA in situ)
- CG4230: (embryonic stage 10, RNA in situ); (embryonic stage 9, RNA in situ)
- CG42342: (embryonic stage 9, RNA in situ); (embryonic stage 10, RNA in situ)
- CG42724: (embryonic stage 10, RNA in situ); (embryonic stage 9, RNA in situ)
- CG42749: (embryonic stage 12, RNA in situ); (embryonic stage 11, RNA in situ)
- CG43693 (uncharacterized protein): (embryonic stage 10, RNA in situ); (embryonic stage 9, RNA in situ)
- CG43980: (embryonic stage 10, RNA in situ); (embryonic stage 9, RNA in situ)
- CG4452: (embryonic stage 10, RNA in situ); (embryonic stage 9, RNA in situ)
- CG4455: (embryonic stage 9, RNA in situ); (embryonic stage 12, RNA in situ); 2 more
- CG45105: (embryonic stage 12, RNA in situ); (embryonic stage 11, RNA in situ)
- CG4951: (embryonic stage 9, RNA in situ); (embryonic stage 10, RNA in situ)
- CG5033: (embryonic stage 10, RNA in situ); (embryonic stage 9, RNA in situ)
- CG5160: (embryonic stage 9, RNA in situ); (embryonic stage 10, RNA in situ)
- CG5235: (embryonic stage 9, RNA in situ); (embryonic stage 10, RNA in situ)
- CG6693: (embryonic stage 9, RNA in situ); (embryonic stage 10, RNA in situ)
- CG6791: (embryonic stage 10, RNA in situ); (embryonic stage 9, RNA in situ)
- CG7182 (uncharacterized protein): (embryonic stage 9, RNA in situ); (embryonic stage 10, RNA in situ)
- CG7457: (embryonic stage 10, RNA in situ); (embryonic stage 9, RNA in situ)
- CG7800 (uncharacterized protein): (embryonic stage 10, RNA in situ); (embryonic stage 9, RNA in situ)
- CG8001 (uncharacterized protein): (embryonic stage 9, RNA in situ); (embryonic stage 10, RNA in situ)
- CG8478: (embryonic stage 9, RNA in situ); (embryonic stage 10, RNA in situ)
- CG9135: (embryonic stage 12, RNA in situ); (embryonic stage 10, RNA in situ); 2 more
- CG9514: (embryonic stage 9, RNA in situ); (embryonic stage 10, RNA in situ)
- chif: (embryonic stage 10, RNA in situ); (embryonic stage 9, RNA in situ)
- chinmo: (embryonic stage 9, RNA in situ); (embryonic stage 10, RNA in situ)
- chk: (embryonic stage 9, RNA in situ); (embryonic stage 10, RNA in situ)
- chn: (embryonic stage 9, RNA in situ); (embryonic stage 10, RNA in situ)
- Chrac-14: (embryonic stage 9, RNA in situ); (embryonic stage 10, RNA in situ)
- ci: (embryonic stage 10, RNA in situ); (embryonic stage 9, RNA in situ)
- cic: (embryonic stage 9, RNA in situ); (embryonic stage 10, RNA in situ)
- comm: (embryonic stage 12, RNA in situ); (embryonic stage 9, RNA in situ); 2 more
- comm2: (embryonic stage 9, RNA in situ); (embryonic stage 10, RNA in situ)
- Coop: (embryonic stage 9, RNA in situ); (embryonic stage 10, RNA in situ)
- corto: (embryonic stage 10, RNA in situ); (embryonic stage 9, RNA in situ)
- Cp110: (embryonic stage 11, RNA in situ); (embryonic stage 12, RNA in situ)
- Cph: (embryonic stage 9, RNA in situ); (embryonic stage 10, RNA in situ)
- Cpsf73: (embryonic stage 9, RNA in situ); (embryonic stage 10, RNA in situ)
- croc: (embryonic stage 9, RNA in situ); (embryonic stage 10, RNA in situ)
- ctp: (embryonic stage 9, RNA in situ); (embryonic stage 10, RNA in situ)
- Ctr9 (Ctr9): (embryonic stage 10, RNA in situ); (embryonic stage 9, RNA in situ)
- cutlet: (embryonic stage 9, RNA in situ); (embryonic stage 10, RNA in situ)
- CycA: (embryonic stage 10, RNA in situ); (embryonic stage 9, RNA in situ)
- CycB: (embryonic stage 9, RNA in situ); (embryonic stage 10, RNA in situ)
- CycB3: (embryonic stage 9, RNA in situ); (embryonic stage 10, RNA in situ)
- CycE: (embryonic stage 9, RNA in situ); (embryonic stage 10, RNA in situ)
- Cyt-b5: (embryonic stage 10, RNA in situ); (embryonic stage 9, RNA in situ)
- D: (embryonic stage 9, RNA in situ); (embryonic stage 10, RNA in situ)
- DAAM: (embryonic stage 10, RNA in situ); (embryonic stage 9, RNA in situ)
- dac: (embryonic stage 10, RNA in situ); (embryonic stage 9, RNA in situ)
- dan: (embryonic stage 9, RNA in situ); (embryonic stage 10, RNA in situ)
- danr: (embryonic stage 9, RNA in situ); (embryonic stage 10, RNA in situ)
- dbo: (embryonic stage 9, RNA in situ); (embryonic stage 10, RNA in situ)
- Delta: (embryonic stage 10, RNA in situ); (embryonic stage 9, RNA in situ)
- Dg: (embryonic stage 9, RNA in situ); (embryonic stage 10, RNA in situ)
- Diap1: (embryonic stage 9, RNA in situ); (embryonic stage 10, RNA in situ)
- Dll: (embryonic stage 11, RNA in situ); (embryonic stage 12, RNA in situ); 3 more
- dlp: (embryonic stage 9, RNA in situ); (embryonic stage 10, RNA in situ)
- dnd: (embryonic stage 11, RNA in situ); (embryonic stage 12, RNA in situ)
- dnk: (embryonic stage 9, RNA in situ); (embryonic stage 10, RNA in situ)
- dnr1: (embryonic stage 9, RNA in situ); (embryonic stage 10, RNA in situ)
- Doc1: (embryonic stage 9, RNA in situ); (embryonic stage 10, RNA in situ)
- Doc2 (Dorsocross2): (embryonic stage 10, RNA in situ); (embryonic stage 9, RNA in situ)
- Doc3: (embryonic stage 10, RNA in situ); (embryonic stage 9, RNA in situ)
- dpa: (embryonic stage 9, RNA in situ); (embryonic stage 10, RNA in situ)
- dpr20: (embryonic stage 12, RNA in situ); (embryonic stage 11, RNA in situ); 2 more
- drl: (embryonic stage 10, RNA in situ); (embryonic stage 9, RNA in situ)
- drongo: (embryonic stage 9, RNA in situ); (embryonic stage 10, RNA in situ)
- Dus2: (embryonic stage 10, RNA in situ); (embryonic stage 9, RNA in situ)
- dve: (embryonic stage 9, RNA in situ); (embryonic stage 10, RNA in situ)
- E(spl)m2-BFM: (embryonic stage 9, RNA in situ); (embryonic stage 10, RNA in situ)
- E(spl)m3-HLH: (embryonic stage 10, RNA in situ); (embryonic stage 11, RNA in situ); 2 more
- E(spl)m5-HLH: (embryonic stage 10, RNA in situ); (embryonic stage 9, RNA in situ)
- E(spl)m7-HLH: (embryonic stage 10, RNA in situ); (embryonic stage 9, RNA in situ)
- E(spl)m8-HLH: (embryonic stage 10, RNA in situ); (embryonic stage 9, RNA in situ)
- E(spl)mbeta-HLH (Enhancer of split mbeta, helix-loop-helix): (embryonic stage 10, RNA in situ); (embryonic stage 9, RNA in situ)
- E(spl)mdelta-HLH: (embryonic stage 12, RNA in situ); (embryonic stage 11, RNA in situ); 2 more
- E(spl)mgamma-HLH: (embryonic stage 11, RNA in situ); (embryonic stage 9, RNA in situ); 2 more
- E2f1: (embryonic stage 10, RNA in situ); (embryonic stage 9, RNA in situ)
- E5: (embryonic stage 10, RNA in situ); (embryonic stage 9, RNA in situ)
- Ect3: (embryonic stage 9, RNA in situ); (embryonic stage 10, RNA in situ)
- edl: (embryonic stage 10, RNA in situ); (embryonic stage 9, RNA in situ)
- egg: (embryonic stage 9, RNA in situ); (embryonic stage 10, RNA in situ)
- Elba2: (embryonic stage 10, RNA in situ); (embryonic stage 9, RNA in situ)
- emei: (embryonic stage 9, RNA in situ); (embryonic stage 10, RNA in situ)
- ems: (embryonic stage 11, RNA in situ); (embryonic stage 9, RNA in situ); 2 more
- en: (embryonic stage 9, RNA in situ); (embryonic stage 10, RNA in situ)
- erm: (embryonic stage 9, RNA in situ); (embryonic stage 10, RNA in situ)
- esg: (embryonic stage 9, RNA in situ); (embryonic stage 12, RNA in situ); 2 more
- esn: (embryonic stage 10, RNA in situ); (embryonic stage 9, RNA in situ)
- Esp: (embryonic stage 10, RNA in situ); (embryonic stage 9, RNA in situ)
- exd: (embryonic stage 9, RNA in situ); (embryonic stage 10, RNA in situ)
- eya: (embryonic stage 9, RNA in situ); (embryonic stage 10, RNA in situ)
- eyg (eyegone): (embryonic stage 10, RNA in situ); (embryonic stage 11, RNA in situ); 2 more
- fd102C: (embryonic stage 10, RNA in situ); (embryonic stage 9, RNA in situ)
- fj: (embryonic stage 9, RNA in situ); (embryonic stage 10, RNA in situ)
- Fkbp39: (embryonic stage 9, RNA in situ); (embryonic stage 10, RNA in situ)
- fkh: (embryonic stage 9, RNA in situ); (embryonic stage 10, RNA in situ)
- for: (embryonic stage 12, RNA in situ); (embryonic stage 11, RNA in situ); 2 more
- fra (frazzled): (embryonic stage 10, RNA in situ); (embryonic stage 9, RNA in situ)
- frj: (embryonic stage 9, RNA in situ); (embryonic stage 10, RNA in situ)
- ft: (embryonic stage 9, RNA in situ); (embryonic stage 10, RNA in situ)
- fzy: (embryonic stage 10, RNA in situ); (embryonic stage 9, RNA in situ)
- Gbs-70E: (embryonic stage 11, RNA in situ); (embryonic stage 9, RNA in situ); 2 more
- Gdi: (embryonic stage 9, RNA in situ); (embryonic stage 10, RNA in situ)
- Gen: (embryonic stage 9, RNA in situ); (embryonic stage 10, RNA in situ)
- Gli: (embryonic stage 9, RNA in situ); (embryonic stage 10, RNA in situ)
- Glos: (embryonic stage 10, RNA in situ); (embryonic stage 9, RNA in situ)
- Gnf1: (embryonic stage 9, RNA in situ); (embryonic stage 10, RNA in situ)
- Grip84: (embryonic stage 11, RNA in situ); (embryonic stage 12, RNA in situ)
- grn: (embryonic stage 9, RNA in situ); (embryonic stage 10, RNA in situ)
- gsb: (embryonic stage 12, RNA in situ); (embryonic stage 9, RNA in situ); 2 more
- GstS1: (embryonic stage 9, RNA in situ); (embryonic stage 10, RNA in situ)
- gt: (embryonic stage 11, RNA in situ); (embryonic stage 10, RNA in situ); 2 more
- gukh: (embryonic stage 9, RNA in situ); (embryonic stage 10, RNA in situ)
- Hacl (2-hydroxyacyl-CoA lyase): (embryonic stage 9, RNA in situ); (embryonic stage 10, RNA in situ)
- halo: (embryonic stage 9, RNA in situ); (embryonic stage 10, RNA in situ)
- hang: (embryonic stage 10, RNA in situ); (embryonic stage 9, RNA in situ)
- hb: (embryonic stage 10, RNA in situ); (embryonic stage 9, RNA in situ)
- hd: (embryonic stage 9, RNA in situ); (embryonic stage 10, RNA in situ)
- HGTX: (embryonic stage 9, RNA in situ); (embryonic stage 10, RNA in situ)
- hid: (embryonic stage 9, RNA in situ); (embryonic stage 11, RNA in situ); 2 more
- hkb: (embryonic stage 9, RNA in situ); (embryonic stage 10, RNA in situ)
- hng2: (embryonic stage 9, RNA in situ); (embryonic stage 10, RNA in situ)
- homer: (embryonic stage 10, RNA in situ); (embryonic stage 9, RNA in situ)
- Hou: (embryonic stage 9, RNA in situ); (embryonic stage 10, RNA in situ)
- Hpf1: (embryonic stage 9, RNA in situ); (embryonic stage 10, RNA in situ)
- Hsdl2 (Hydroxysteroid dehydrogenase like 2): (embryonic stage 10, RNA in situ); (embryonic stage 9, RNA in situ)
- Hsp27: (embryonic stage 11, RNA in situ); (embryonic stage 12, RNA in situ)
- Hsp83: (embryonic stage 10, RNA in situ); (embryonic stage 9, RNA in situ)
- IFT46: (embryonic stage 12, RNA in situ); (embryonic stage 11, RNA in situ)
- in: (embryonic stage 9, RNA in situ); (embryonic stage 10, RNA in situ)
- insc: (embryonic stage 11, RNA in situ); (embryonic stage 9, RNA in situ); 2 more
- insv: (embryonic stage 9, RNA in situ); (embryonic stage 10, RNA in situ)
- IntS4: (embryonic stage 9, RNA in situ); (embryonic stage 10, RNA in situ)
- Inx2: (embryonic stage 10, RNA in situ); (embryonic stage 12, RNA in situ); 2 more
- Ir93a: (embryonic stage 11, RNA in situ); (embryonic stage 12, RNA in situ)
- Iswi: (embryonic stage 9, RNA in situ); (embryonic stage 10, RNA in situ)
